Organism: Homo sapiens
Source: Harmonizome dataset TISSUES Text-mining Tissue Protein Expression Evidence Scores
Set type: tissue
Association: protein-tissue associations from automated text-mining of biomedical literature
Measurement: association by text-mining

Genes (14):
ERBB2 CLDN3 IGF1R SLC25A16 PIK3CA CD46 EIF4EBP1 CD55 IGHV3-30 CD59 TP53 IGF1 BRCA1 MTOR

Gene list: uterine serous carcinoma cell
Uterine serous carcinoma is an uncommon form of endometrial cancer that typically arises in postmenopausal women. (BRENDA Tissue and Enzyme Source Ontology, BTO_0002730)
